Superior olivary complex, lateral part
Mus musculus, Enrichr library Allen Brain Atlas

Set type: genes expressed above or below the brain average in a brain structure
Resource: http://www.brain-map.org/

Up-regulated or higher (301):
Reep4, Rwdd4a, Muc6, Dpys, Eif6, Tmem86b, Mmp9, Cdx4, Pgr, Nfkb2, Wdr41, Tmem207, Tmigd1, Zscan21, Il36a, Or51i1, Cmtm3, P2ry2, Grin3b, Surf6, Itpripl1, Spsb2, Siae, Cacng5, Tmem219,
Fkbp11, Coq7, Anapc13, Adam9, Wnt10b, Ankrd49, Adat2, Zfand5, Spink5, Fgfr4, Atp8b1, Gpt, Dpagt1, Hunk, Nod1, Galr2, Lcp1, OR4C45, Gphn, Mtap, Timm50, Pfn3, Orc5, Cyp2u1, Samd11, Sowahd,
Fam149b, Cd300c, Slc18a1, Vwa1, Mlana, Grb7, Ptcd2, Mettl14, Fes, Samd3, Spata16, Stc1, Tnni1, Tubb4a, Sgca, Isg15, Rfc1, Or11h6, Lrrc14, Cisd2, Spaca7, Mecom, Dlgap5, Pip5k1b, Vav1,
Hspb8, Calcb, Slc7a2, Ar, Ocm, TAS2R60, Popdc3, Casp14, Zfp296, Phox2b, Gsdmd, Fstl1, Insc, Ei24, Rpp30, Wee2, Sbno2, Erich1, Peli3, Nab2, Mcam, Vars1, Med31, SLC22A24, Dis3,
Topbp1, Krt25, Nxnl2, Mrgprx1, Diaph3, Btn1a1, Npas3, Ms4a5, Flnc, Nudt7, Pomt1, Slc45a3, Bckdk, Igf2bp3, Syt15, Trim42, Rwdd2b, Lmo1, Trex2, B3gnt7, Aqp9, Adam19, Oas1b, DEFB116, Dppa4,
Btbd1, Entpd2, C10ORF76, Tnk1, Ttn, Gstm3, Itga1, Clec4a2, Lap3, Nt5dc2, Vac14, Prune2, Rnaseh2a, Spr, Tmprss5, Irak3, Kctd15, Col14a1, Tmem150b, Tmem143, Insl5, Hmox1, Slc10a4, Ints2, Kdelr2,
HLA-A, Slc18a3, Hsd3b2, Mylk, Kctd10, Cdk15, Lmo2, Letmd1, Ctxn2, Rpl37, Sync, Stat3, Pcbp3, Metap1, Tlcd2, LOC390937, Styxl1, Eps8l1, Tnfsf14, TPD52L3, Foxl1, Cd93, Smurf1, Golt1a, Spdya,
Mrpl12, Ca1, Stab1, H1f3, Adipor1, Spon2, Tfpi2, Lrat, Nsun3, Glra4, P2ry6, Blmh, Gstm4, Lsm3, Kcne4, Stat1, Prap1, Ppl, Zcwpw2, Bfar, Tm4sf4, Golim4, Efna4, S100b, TP53BP2,
Fam89b, Traf1, Gpc2, Icam4, Alkbh4, Plaat3, E2f2, Klhl24, Mogs, Rab7b, Epc2, P2rx5, Tasp1, Csrp2, Exosc3, Ptger4, Crygb, Fbxw10, Pappa, Lysmd1, Col9a1, Clpb, Mvk, Plce1, Stk32a,
Lgals1, Tsks, Caskin2, Kcnmb1, Pigh, N4bp2, Mbd3l1, Siah3, Kcnj14, Oma1, Arhgef18, Dynlt4, Clec11a, Pglyrp2, Tfb1m, Traip, Tyw1, Bpifb1, Nmb, Zfp503, Wdr5b, C1ql4, Sla2, Pfkfb2, Rxfp2,
Slbp, Fgr, Glb1l, Pfdn1, Bcl2, Prss37, Mto1, Mns1, Xk, Bche, Mme, Dcdc2a, Klhl15, Axin1, Adra2b, Trip4, Rfk, Krt13, Xkr9, Sdf2, Gpaa1, Gcsh, Bcl7b, Il1rl1, Tipin,
Hsd17b2, Cdc25c, Wnt8b, Hddc2, Cdcp2, Hspb2, Dcaf10, Cimap1a, Sarm1, Pwwp3b, Senp8, Tmem125, Izumo1, Akna, Ubr1, Pdgfd, Esyt1, Nup42, Mrps21, Pstpip1, Syk, C10ORF10, Agmat, P2rx3, Atox1

Down-regulated or lower (300):
Mtrf1l, Slc35d3, Mpped2, Tmem67, Sap130, Pprc1, Il20ra, Zfp207, Lamp3, Has2, Tmem52, Wiz, Nexn, Vax1, Sulf1, Nhlrc2, Pef1, ZNF616, Kif16b, Kmt5b, Ccdc138, Pcmtd2, Irak4, Mthfd2l, Fer1l5,
Garin1b, ZNF7, Scarf1, Zfp551, Tssc4, Asb11, Or56a3, Gnai3, Ctsf, Psme3ip1, Ptchd3, Deup1, Foxf2, Lama4, Hus1, Spg21, Srpx, Fitm1, Rpp40, Pate2, Dctn4, Il20, C11ORF63, Dpy19l3, Arl6ip5,
St6galnac5, Lyplal1, C2ORF81, Snai1, Ccr8, C1ORF95, Spmap2l, Zmym4, Kdm2a, Ttyh3, Gpr15, Ppie, Casp2, Krtap15-1, Il1rapl2, Stag3, Septin12, Gpr20, Ugt2b5, Mettl8, Ctsw, Pkp4, Or4n5, Dcdc5, Ucma,
Tnfaip3, Tril, Ngrn, Mdm4, Agbl1, Nudt6, Slc25a21, Spint1, Smad2, Kctd12, Colgalt1, Kcne5, Klf6, Myo15a, Tex28, Oip5, Zfp64, Awat1, Fuca1, Tet2, Rgs8, Cfb, Chml, Ssr4, Ankrd34a,
Spns3, Gipr, C19ORF18, C12ORF57, Neb, Sar1a, Gda, Znrf4, Tcfl5, Bbx, Osr2, Setdb1, Gcm2, Shmt2, KIAA0825, Sap30bp, Ccdc134, Pf4, Kl, Eps8l2, Toe1, Pkp3, Ero1a, Prss33, Ctla4,
Mycbp, Mov10, Zfp865, Slc5a12, Pggt1b, Slc15a1, Ddx19a, Ly86, Srsf9, Gtpbp1, Stx5a, Zfp579, Fam53c, Fpr2, Ptcra, Tec, Kcnk7, Vhl, Brdt, Sstr1, Zmynd8, Il5, Or6a2, Tlcd3a, Uba2,
C11ORF91, Ankrd60, Krt6b, CYP2C18, Rarg, Srek1, Uchl5, Casp7, Fmnl3, Slc22a16, Dzip3, Edn1, Fam124a, Hoxa7, Slc25a38, Slc1a6, Prpf38b, Myod1, Cdon, Sycp1, Osgep, Lcn6, Prss57, Kprp, Ydjc,
Or9q1, Xrra1, Ctsg, Pdzrn3, Clp1, Alg3, INS, Txndc12, Stk38, Acmsd, Sdr16c5, Dclre1a, Senp2, Slc52a2, Nalcn, Cryzl1, Exoc8, Krt18, Ier3ip1, Nr2c2, Trpc3, Ganab, Tcp11x2, Arfgap2, Ltbp2,
Kctd14, Il5ra, Nkain3, Qpctl, ZNF597, Cpxm2, C6ORF15, Gins2, Eapp, Troap, Snx33, Kdm6a, Glce, Ncoa3, Zfp846, Npff, Trpc7, Pnliprp2, C16ORF96, Cnot10, Dock7, Ahctf1, Prdm14, Marveld1, Sh2d7,
C16ORF91, Or51i2, Tnrc6c, Large2, Mc3r, Il17f, Sema3g, Lingo2, C1qb, Cnpy1, Slco2a1, Cpsf7, Setx, Clcn1, Zpld1, Hdac4, Zdhhc12, Hacl2, Zfp41, Safb, Clpx, Vrk1, Rgs12, Zfp786, Cbx7,
Gdpd2, Gpr3, Lamb1, Srpx2, Nt5c2, Ext2, Neurl2, Nemp2, Ccdc90b, Fxyd3, Alpk3, Fcgr2b, Tmtc3, Mpzl3, Ddx31, Csnk2a2, Gpr35, Themis, Il1rapl1, Foxc1, Drd1, Taf6, Rs1, Slc6a19, Ppp1r11,
Ncapg, Dcc, Sp2, Frmpd2, Pdx1, Unc5d, Nrarp, Mtx2, Sergef, Rnf215, Strc, C2ORF73, Ribc2, Lrrc15, Nek8, Ube2z, Zfp641, Utp15, Prox1, Pcdhga7, Smurf2, Dnajb13, Cntnap3, Serpina7, Cyyr1
